Organism: Caenorhabditis elegans
Source: WormEnrichr library GO Cellular Component AutoRIF Predicted zscore
Set type: genes predicted for the term from their co-expression with genes already linked to it

Genes (200):
aakg-1, aat-5, abcf-2, abts-3, ace-2, acl-11, adss-1, aexr-3, agef-1, algn-8, alkb-8, atl-1, azin-1, B0511.12, B0546.3, bpl-1, byn-1, C03E10.3, C05D11.1, C09D4.4, C18H2.2, C25H3.7, C28H8.3, C34B4.2, C44H9.5,
camt-1, catp-6, ccct-1, ckr-2, cogc-3, coq-2, cox-15, cps-6, cua-1, cyk-3, dars-2, dcaf-1, ddb-1, deg-3, dgk-4, dgk-5, dkf-2, dmsr-8, dop-2, efr-3, egl-10, epg-5, F09E5.10, F28B3.6, F28C1.3,
F30F8.9, F32B5.6, F32B5.7, F36G9.4, F43E2.1, F45F2.9, F46B6.12, F46B6.6, F46F11.1, F59E12.16, F59E12.6, fask-1, fbxa-10, fbxa-191, fbxl-3, fdps-1, fem-1, flp-19, gcn-1, gcy-28, gem-1, gfm-1, glt-4, gmps-1, gop-1,
gpcp-1, H43I07.1, hecd-1, helq-1, hmgr-1, hsp-75, hxk-2, iars-1, ilcr-1, ilcr-2, imph-1, ipla-6, K02D10.1, K06B9.4, K10C3.5, K11H12.9, kcc-2, kdin-1, lars-1, lias-1, lst-6, M01F1.4, madf-9, marc-6, met-2,
mgl-3, micu-3, mma-1, mrpl-22, mrpl-4, mrpl-41, mrpl-50, mrps-30, mtm-1, mtrf-1L, nca-2, ncx-4, ndx-7, nfs-1, nhr-96, noa-1, nol-6, npp-12, npr-28, nsf-1, ogdh-1, osm-3, pad-1, pde-3, pde-4,
pde-6, pdfr-1, pezo-1, phka-1, phkb-1, phkg-1, pifk-1A, pitr-1, plc-4, pld-1, pmr-1, ppk-3, qui-1, R02F2.7, R05D3.12, R144.12, rabx-5, rbc-1, rde-1, rha-2, ric-7, rip-1, rme-8, rpoa-1, rrf-3,
sbt-1, slc-25A37, smg-1, snx-13, T04C9.1, T05H10.8, T08D2.2, T14B4.1, T24B8.7, T27F6.6, T28B11.1, tag-151, tank-1, tbc-8, tftc-1, tig-2, toe-1, top-3B, trd-1, trk-1, trpp-8, trr-1, ttc-37, ttc-7, ttll-11,
ubr-1, ubr-4, unc-14, vars-1, vps-11, vps-13A, vps-13D, vps-8, W05F2.7, wdfy-3, xbx-5, Y106G6G.2, Y35H6.3, Y37H9A.1, Y41D4A.7, Y45F10D.7, Y54E10A.11, Y54E2A.4, Y55F3BL.4, Y71G10AR.4, Y79H2A.4, ZK688.5, znfx-1, ztf-17, zyg-8

Gene set: mitochondrial inner membrane (GO:0005743)
